# hsa-miR-517c-3p

Organism: Homo sapiens
Source: ENCORI (starBase), predicted sites supported by Argonaute CLIP-seq

Targets (194):
ABI3BP, ABL2, AC015813.2, AC132217.2, ACAT1, ACTR3B, ADAM9, AGPAT3, AKIRIN1, AL138752.2, AL513165.2, ALCAM, ALDH5A1, AMMECR1, ANKRD11, AP1S2, APBB2, ARCN1, ARHGEF26, ARPC1A, ATP6V0A2, ATRN, ATRX, B4GALT5, BAHCC1,
BHLHE41, BICD2, C1orf159, C3orf52, CACUL1, CARNMT1, CBX6, CBX7, CCDC47, CCND3, CDC50A, CDK2AP1, CDKN2A, CEBPA, CLIC4, COX18, COXFA4, CTTN, DBN1, DCP1A, DGCR2, DIP2A, DNAJB5, DNAJC18, DOC2A,
DOCK4, DOLPP1, DYM, EFHD2, EIF2S3, EIF4G3, EPC1, EREG, ETNK1, FAM53B, FBXO34, FEM1C, FERMT2, FLNC, FOXC1, FOXJ3, FOXK1, FOXN3, GATD1, GID8, GRAMD1A, GRK3, GTF2F1, GUSB, H2AZ2,
HELZ, HNRNPU, HOXA5, IGF1R, IGF2, IRAK1, ISL1, JAKMIP2, JMJD8, JPH1, JUN, KCNJ2, KIF3B, KLF10, LDB3, LDLR, LPCAT1, LRATD2, MADD, MANEAL, MCM2, METTL16, MFAP3, MOCS2, MSL1,
MTAP, NCLN, NFIA, NFIB, NFIC, NFYA, NUP42, OLR1, PALM2AKAP2, PAX6, PBXIP1, PCDH11X, PCSK9, PDE4D, PDPR, PEX5, PHF13, PHLDB2, PLP2, PLXNA2, PPARA, PPIL2, PPP2R2C, PPP6C, PRKCH,
PRMT1, PRTG, PRUNE1, PSMD7, PSMD8, PTK2B, QKI, R3HDM2, RALGAPA1, RASGRF2, RFK, RNF125, RPS2, RRP1B, RYBP, SACS, SASH1, SEC11A, SEPTIN11, SH3TC2, SIN3B, SLC46A1, SLC7A5, SLIT2, SLITRK1,
SMIM14, SMU1, SPECC1L, SRSF1, STAU1, STMN1, STOM, SYNJ2BP, TAB2, TADA2B, TEAD1, TET3, TFAP2C, TGFBR2, TMEM127, TMEM150C, TMEM209, TNIP1, TNKS, TOMM5, TRIM68, TSKU, TULP4, UBA52, UBP1,
UNC119B, USP1, USP7, VPS37B, VSIG10, WBP1L, WNT5A, XYLT2, YDJC, YEATS2, ZC3H15, ZCCHC12, ZFAND6, ZNF107, ZNF264, ZNF468, ZNF480, ZNF521, ZNF91
